Gene set: TG(24:1(15Z)/22:6(4Z,7Z,10Z,13Z,16Z,19Z)/20:3n6)
Species: Homo sapiens
Database: Harmonizome dataset HMDB Metabolites of Enzymes
Link: http://www.hmdb.ca/metabolites/HMDB52369
Set type: metabolite
Association: protein-metabolite associations by manual literature curation
Measurement: association by literature curation

Genes (34):
APOA1, APOA4, APOA5, APOB, APOC3, APOE, CD36, CEL, CES1, CETP, CPT1A, CPT1B, CPT2, DGAT1, DGAT2, LIPA, LIPC, LIPE, LIPF, LIPG, LPL, MGLL, MOGAT1, MOGAT2, MOGAT3,
MTTP, P4HB, PLB1, PNLIP, PNLIPRP1, PNLIPRP2, PNPLA3, PNPLA4, SLC27A1
